Transcription factor: EPAS1 (endothelial PAS domain protein 1)
Species: Homo sapiens
Database: ChEA3, ARCHS4 co-expression library
Content: the 300 genes whose expression follows the factor's most closely across public RNA-seq samples

Co-expressed genes (299):
TNS1 FMO2 TNS2 JCAD MYO1C EHD2 AGER AOC3 SVEP1 TGFBR2 ADGRF5 CAVIN1 CYBRD1 LAMB2 PTPRB PALM2AKAP2 SEMA3G FZD4 ACVRL1 CNOT12 LRP1 CRIM1 ADH1B ADGRA2 SLC12A4
PDGFRB SYNPO SH3D19 AQP1 GPIHBP1 ENG LAMA4 VWF TMEM100 LAMB1 LRRC32 TINAGL1 CDH5 IL1R1 CDC42BPB DLC1 NDST1 SFTPA2 TIMP2 LTBP2 ROBO4 HEG1 CAV1 COL4A2 MCAM
SFTPD PARVA CAV2 PTPRM NFE2L1 COL15A1 CLEC14A KIF1C RETSAT KANK2 SLCO2A1 PLXND1 ANGPTL2 MMRN2 RRBP1 SNX33 RPS6KA2 HSPA12B LAMC1 SFTPA1 ECE1 SPTBN1 PALMD NHERF2 ECM2
CHRDL1 C1QTNF1 DAB2IP C1S EPHX1 TSPAN9 DDR2 HSPG2 OSMR STS PLIN1 NPR1 AQP7 LTBP4 C1R CD81 CD151 IL6ST NIBAN2 GPD1 A2M GSN PLSCR4 SASH1 ALDH2
CAPN2 ARHGEF17 IGFBP7 SLC34A2 TNS3 ADCY4 MYOF RHOB PXDC1 NID1 H6PD DOCK6 TRARG1 FBLN2 SORBS3 ATP2B4 NUCB1 COBLL1 PNPLA2 MGLL HSPB6 QSOX1 AMOTL2 BOK AHNAK
TEK PODN MYH9 SFTPC HDLBP ITIH5 TGM2 SORBS1 ADCY6 RBMS2 NTN4 SLIT3 CD248 LAMP1 PHLDB1 ZBTB4 CRTAP ABCA3 LEP CTNND1 BMP1 EMP2 FSTL1 BTNL9 MXRA8
MMP2 IGFBP4 PTPN21 COL6A2 PLXNB2 SH3PXD2A ITGB1 BGN ANO6 GNG12 RRAS DOCK9 RAPGEF3 CTNNA1 EMP1 CSRP1 MYL9 CAST CD93 EFEMP1 ACO1 ABLIM3 APLP2 LPL BCL2L2
SERPING1 NBL1 CLEC3B MAP4 TIMP3 CIDEC CLMP EFEMP2 RAB11FIP5 COL6A1 GAS6 CTIF LIMA1 ISM2 INF2 ITGA1 EIF1AXP1 PLIN4 SKI CLIC4 CDC50A SOD3 ADIPOQ FN1 MINK1
SIK2 TBC1D2B BMPR2 SPARC KCTD12 ITGAV DAB2 FBLN1 ACACB LIPE PECAM1 CLIC5 PTPRF PCOLCE2 FMOD TAOK2 TJP2 TRIM8 NOTCH4 NFIC SOX18 FBN1 MPRIP MAP3K6 LRP5
CCN1 APP LIFR STOM CASKIN2 ZC3H7B ADAMTS1 LMO7 SHANK3 CYTH3 ZCCHC24 TRAM2 BCAR1 ALS2CL NRP1 ITGB5 COL4A1 SELENON GABRE MXRA7 FBLN5 SYDE1 EGFL6 MAOA TIE1
ACADVL CALCRL MYO1D MFAP4 TPM4 LTBP3 MRC2 EVC EXT1 IGFBP5 TMEM184B FHL1 SEMA3F EMILIN1 CDC42EP1 PLPP3 SETD7 GPAM GNS MYO1B PXDN ACTN4 ADAM15 ASPH LGALS13
LOXL2 C1QTNF5 COL12A1 VIPR1 CCDC80 AEBP1 TMT1A DAG1 BDKRB2 CYB5R3 SEC61A1 FERMT2 HSD3B1 MMP14 ABL1 SDC4 TBX3 TMBIM1 SERPINH1 DOCK1 ARHGAP31 TEAD3 LATS2 COL18A1
